Transcription factor: ZXDC (ZXD family zinc finger C)
Species: Homo sapiens
Database: ChEA3 tissue library, cervix
Content: genes co-expressed with the factor in samples of this tissue

Co-expressed genes (300):
ZZEF1, MYO19, UBR4, HECTD4, TYRO3P, LRRC41, TANC1, HUWE1, LRRC37A4P, HERC2, ASXL1, RNF213, NPLOC4, VPS13D, MICAL3, KANSL1, ENOSF1, TOP3A, SLFNL1, RP11-497H16.5, ANGPTL7, SDHAP2, SMG1, HERC2P3, COL27A1,
KIAA1671, HERC2P9, TMEM44, SARM1, SMG1P4, HIF1AN, ACACA, SMG1P3, BBS5, PDCD11, ARHGEF4, MACF1, RCC2P4, SPG11, ZNF324, MDN1, CARS1, RP11-39E3.4, EIF4A1P8, ARHGEF28, SMYD4, ACCS, RP5-979D14.1, WASH5P, CELSR1,
AKR7A2P1, CPLANE1, TPST2P1, TICRR, KLC1, GNL3L, VPS26BP1, RP11-592P9.3, RP11-974F13.5, TRRAP, MPP3, SZT2, RYKP1, POLE, RP3-363L9.1, TBC1D10C, AP000769.1, PLEC, KRT18P15, ACAD9, ZNF446, ATP10B, AP000563.2, YY1P1, MEGF11,
CH17-431G21.1, DUTP2, RP11-98J23.1, SPIN2A, RP11-214J9.1, MARCKSL1P1, KRT8P39, GSTM3P2, GPR135, POM121L14P, KCNK5, PHB1P19, PPRC1, KSR1, DLG5, WDR27, HERC2P2, NUTM2G, RP11-956A19.1, FAM156A, SMG1P2, MGA, IGF1R, KMT2D, SPTBN1,
AC018463.4, ZNF471, NF1, GAPDHP39, CHD6, PI4KA, VN2R10P, ARID1B, RP11-173G21.1, RBM22P4, DDX18P1, CEP192, CES3, RP11-205A8.3, CLDN20, ABCA3, TRIO, RP11-75A9.3, NUP98, RP11-17E4.1, RP4-728D4.3, GAPDHP61, CABIN1, RP11-532F6.2, KNOP1P2,
RP11-395P16.1, AP004290.1, SH3GLB2, ZBTB12BP, SF3B3, RP1-315G1.1, PRMT1P1, ZFYVE27, CCNL2, POLR1A, DDX11, CC2D1B, ANGEL1, SPTBN2, ARL17A, ENO1P3, LRRC37A2, CDRT4, FHDC1, NTN1, SEC13P1, THADA, PHLPP2, AC007679.4, AC005042.2,
RP11-483M24.2, INPP4A, NR2C2, WASH2P, RP11-365D9.1, HNRNPMP1, CCDC57, HELLS, DGCR8, AC093838.4, TEP1, POLR3A, RP11-506H20.2, RP11-39E3.5, EHMT1, SVEP1, POU5F1P4, CDAN1, RP11-1174L13.2, LAMC3, CTPS1, AL589743.1, RGL4, RP11-472I20.6, NADSYN1,
SLC38A2, VCL, RP11-193I22.2, SPTAN1, COL10A1, KIF7, RP11-115A14.1, PCNX1, TMEM45A, NFX1, BTF3P12, ESPL1, ILF2P1, DDX12P, TNPO1P1, PGAM1P11, INTU, RPL7L1P2, RNF113B, MMS19, MACROH2A1, MTHFD1L, TRIM27, CUL9, PPP1R1AP1,
RAB5CP1, AL356585.1, AL356585.2, JMJD7-PLA2G4B, PHF12, LAMA5, CHCHD4P5, RP11-452G18.1, USP43, RP11-958N24.1, RP11-700F16.2, GOLGA8B, ESYT3, RP11-680L20.1, TUBB4BP2, DZIP1L, RP13-39P12.2, PLXNA1, GTPBP2, FAN1, CTD-2353N24.1, ORC4, CTD-2522E6.4, RP11-22B10.3, PKD1P1,
RP11-211A18.2, MTG1, PRRC2B, PHKA2, SMG1P1, RPAP2, CLIP1, TIGD1, YRDCP2, FBXO46, AP000347.2, DNAH1, NDEL1, SPRN, UTP20, POLG, RP11-823P9.3, ABCC10, RTL10, SLC12A4, OGT, SPIN3, OPHN1, YRDCP1, SNX18P1Y,
RPL31P58, GAPDHP51, CYP51A1P3, HCN4, TRAPPC9, THSD4, ABT1P1, CHRD, RIF1, PHB1P12, PHF8, TRIM66, NOPCHAP1, POLR2J2, PNPLA3, C2CD3, RBM39, AHNAK, RP11-491H9.3, TAS2R30, SRD5A1, SEC16A, SLC46A1, CACNB1, CLASP2,
MARCHF6, RP1-37M3.8, POU6F2, RPL12P31, ANAPC1, PARP6, RP11-420K10.1, CCNB1IP1P1, LDLR, IMPDH1P4, SNX18P25, DRG2, RP11-451F14.1, HEMK1, INSR, ARF1P2, AL354822.1, POTEI, RP11-767L7.1, DYNC1H1, PDHA1P1, EIF5P2, CEP72, RP11-603K19.1, AC010150.1
